# protein localization to nucleolus

Organism: Danio rerio
Source: Gene Ontology annotations
Aspect: biological process
Evidence codes: IBA biological aspect of ancestor; IDA direct assay; ISS sequence or structural similarity

A process in which a protein is transported to, or maintained in, a location within a nucleolus.

Genes annotated directly (3):
- heatr1 (HEAT repeat containing 1): involved in, ISS (has input UniProtKB:P01106)
- nol8 (nucleolar protein 8): involved in, IBA
- utp25 (UTP25 small subunit processor component): involved in, IDA PMID:27657329

Identifier: GO:1902570
Synonyms: protein localisation in nucleolus; protein localisation to nucleolus; protein localization in nucleolus
Parent terms: is a protein localization to nucleus
